GO term: pseudouridylate synthase activity
Species: Schizosaccharomyces pombe
Database: Gene Ontology annotations
Description: Catalysis of the reaction: D-ribose 5-phosphate + uracil = H2O + pseudouridine 5'-phosphate.
Identifier: GO:0004730
Synonyms: pseudouridine monophosphate synthase activity; pseudouridine-5'-phosphate glycosidase activity
Parent terms: is a hydro-lyase activity
Aspect: molecular function
Evidence codes: IBA biological aspect of ancestor; IEA electronic annotation; ISS sequence or structural similarity

Genes annotated directly (1):
- SPOM_SPBC1861.05 (carbohydrate kinase): enables, IEA; ISS; IBA
